Organism: Homo sapiens
Source: Harmonizome dataset TISSUES Curated Tissue Protein Expression Evidence Scores
Set type: tissue
Association: protein-tissue associations by integrating evidence from manual literature curation
Measurement: association by literature curation

Genes (199):
SLC23A1, EPHX1, ASPG, ATG4D, CUL4B, SPTAN1, TRAPPC6B, AGPAT3, TGOLN2, PIK3AP1, MTR, EGFL6, SLC22A4, ITSN1, SLC22A9, DDR1, MASP1, CEPT1, DNALI1, YOD1, BTG2, DPYSL2, ATAD2, PRKAG1, OXA1L,
ANKRD49, TMEM254, SERPINA11, NPDC1, SLC37A4, IGFBP2, DCAF11, MT1H, CYP4F3, AP1AR, SLC2A5, ETFDH, AP3D1, NCOR2, TLR4, SERPINA4, ATP5MJ, LSM3, PAFAH1B3, LRRC59, SERPINC1, USP54, GSTM1, TAF11, STOML1,
IGHG2, PSG9, PROM1, TST, RBP4, RPS14, UBE2Q1, EIF3J, OGFOD2, CLEC2D, OLA1, SLC25A47, PAFAH1B2, PRSS53, ILF2, SMC2, LY86, SULT1C2, NUSAP1, PSG4, AIMP2, RUVBL2, USP39, TMCO6, RPS4Y1,
NDUFAF7, MAP4K1, CPD, ATPAF1, SERPINA10, NFE2L2, ARL17A, PTP4A1, NFE2, LIMS1, PHACTR4, COQ6, MEG3, IMMT, EIF2AK1, AGA, EPOR, RNASE3, GSDMB, LAMTOR3, TMEM268, STIM1, ALB, B4GALT1, NUP50,
SF1, NTN4, PARL, GPD1, CYP3A7, ST6GALNAC4, MAGED1, FAM156A, HBG1, TAX1BP1, TNFSF12, BLOC1S2, PTAFR, TMEM184C, SGMS1, ARL17B, MED12L, REN, ATG5, PLEKHO1, STRADB, CREB3, FGG, LSS, TMPRSS6,
EEF1G, ATP5IF1, EDA, ARPC2, MS4A6A, SDR9C7, UGGT2, BNIP3L, MAP3K4, MCM10, ERMAP, TACO1, GK, ITIH4, SMARCD2, GFER, TF, PHLDA1, HEMGN, WDR26, CYP4F2, ZNF367, FRA10AC1, HBG2, MMP25,
RBM26, CALD1, AHCTF1, TMT1A, ITSN2, TMOD1, TBC1D4, BIRC3, NIN, SPI1, CIAPIN1, SERPINA1, BIRC2, AHSG, MYL4, FNDC5, MPZL1, VRK1, TMEM59, SACS, CLU, ARPC4, BRF2, ERGIC3, PPME1,
TIMM50, SLMAP, WARS1, ST3GAL1, ETFB, CTNNB1, ITGA2B, CIB1, CSGALNACT2, THPO, MT1F, ZC3HAV1, SYAP1, INSR, ADH4, GPX3, PTTG1, AK2, RAD23A, PECR, SLC25A39, PRG4, LEPR, PURA

Gene set: fetal cell line
